RNA ligase (ATP) activity
Mus musculus, Gene Ontology annotations

Catalysis of the reaction: ATP + (ribonucleotide)n-3'-hydroxyl + 5'-phospho-(ribonucleotide)m = (ribonucleotide)n+m + AMP + diphosphate.

Identifier: GO:0003972
Parent terms: is a RNA ligase activity
Aspect: molecular function
Evidence codes: IEA electronic annotation; ISO sequence orthology; ISS sequence or structural similarity

Genes annotated directly (1):
- Rlig1 (RNA 5'-phosphate and 3'-OH ligase 1): enables, IEA; ISS; ISO
